PMC5110996-supp 30.20.2297 Supplemental Tables.pdf-1-FOSL2 FOSL2
Homo sapiens, Enrichr library Rummagene transcription factors

Study: PMC5110996
Set type: gene sets mined from supplementary tables of open-access papers
Resource: https://rummagene.com/

Genes (14):
GBP2 FUT4 GIMAP6 GBP1 GIMAP1 GIMAP4 GBP7 GCHFR FOXF2 GIMAP5 GCH1 GBP3 GBP4 FOXC1
